Heparin induced thrombocytopenia
Homo sapiens, Enrichr library Rare Diseases AutoRIF ARCHS4 Predictions

Set type: genes associated with a disease
Resource: https://amp.pharm.mssm.edu/geneshot/

Genes (200):
H6PD, CPB2, TGOLN2, GRINA, LAPTM5, TBC1D2B, FGR, CEBPB, LAP3, CHST15, TLN1, TNIP1, PRKCD, C2, CTSH, TGFB1, MGAT1, LILRB4, ITIH1, RPS6KA1, RXRA, HCLS1, TPP1, PARP10, TNFAIP2,
BCL3, CTSZ, ARHGEF11, THEMIS2, LILRB2, CYBB, STAT6, TNFRSF14, C1RL, LILRB3, MPEG1, HELZ2, RELB, ISY1-RAB43, SIGLEC9, C3AR1, ZC3H12A, ELF4, IKBKG, APOC1, PACSIN2, CXCL16, PAH, ARHGAP27, GNAI2,
GAA, GAK, TLR2, SIRPA, AOAH, SIGLEC1, CYBA, OSCAR, RAPGEF1, CYP27A1, HLA-E, CHMP4B, MYO9B, MAP2K3, NFKB2, IL17RA, ASGR2, CYTH1, HLA-B, OGFR, SECTM1, TBXAS1, GRN, IFI30, CYTH4,
LAMP1, HLA-A, FMNL1, CCR1, ARHGEF2, GPSM3, ELL, CFB, CREG1, SMAP2, AMPD3, ITGAX, TMBIM1, EMILIN2, AQP9, LGALS9, NINJ1, WDR81, MAT1A, MAPKAPK2, MVP, TNFRSF1A, VASP, ADGRE2, TAGLN2,
TSPAN33, IL13RA1, TLR4, ICAM1, ACSL1, PLAUR, CYP4F3, SQOR, SBNO2, TEP1, PIK3R5, TICAM1, CSF2RB, NCF2, ANXA11, RNF19B, NPL, IL4R, RAB5C, FCGRT, ARRB2, LITAF, MOB3C, CD68, NUCB1,
IL6R, FCER1G, TMEM140, AP5B1, IFNGR2, MAN2B1, FURIN, STXBP2, STX11, UNC93B1, TRIM25, CTSS, STK40, HCK, C5AR1, TYK2, TNFRSF1B, C1QC, EFHD2, PPP1R18, IL10RA, CTSA, CD4, NADK, GK,
PSAP, PLEKHO1, CD14, RHOG, HGD, TAP1, EHD1, PLEKHO2, LRP10, PPM1M, PFKFB3, CSF1R, CCR5, IGF2R, ARAP1, TMEM127, EHBP1L1, SUN2, PILRA, CTDSP1, CAPZB, WIPF1, ADAM8, SLC15A3, ABCD1,
TYMP, GBP2, SH3BP1, VSIR, SERPINA1, TOM1, FERMT3, NOD2, ADORA2A, LYN, DHX58, APOBR, PTAFR, TCIRG1, PIK3AP1, NCOA4, PLCB2, KHNYN, TLR8, SPI1, SLC43A2, ACAA1, GMIP, ACSM5, KLF13
